ABa(WBbt:0005906)
Caenorhabditis elegans, WormEnrichr library Anatomic Associations WormBase 2018

Set type: genes associated with an anatomical structure

Genes (19):
alh-9, era-1, ftt-2, gpa-16, inx-3, klp-16, mes-3, mex-6, mrg-1, neg-1, nhr-2, oma-1, ooc-5, par-6, plp-1, scc-1, spn-4, sun-1, wrm-1
